# endochondral bone morphogenesis (GO:0060350)

Organism: Danio rerio
Source: FishEnrichr library GO Biological Process 2018
Set type: genes annotated to a Gene Ontology biological process

Genes (11):
disc1, edn1, foxd3, gpc4, jag1b, notch2, ostn, prdm1a, wls, wnt5b, wnt9a
